Organism: Homo sapiens
Source: miEAA, miRPathDB GO Cellular component mature

microRNAs (1):
- hsa-miR-34a-5p

microRNA set: clathrin-sculpted gamma-aminobutyric acid transport vesicle membrane
